# establishment of protein localization to membrane (GO:0090150)

Organism: Saccharomyces cerevisiae
Source: YeastEnrichr library GO Biological Process 2018
Set type: genes annotated to a Gene Ontology biological process

Genes (34):
- AKR1 (palmitoyltransferase AKR1)
- ARL1 (Arf family GTPase ARL1)
- ARL3 (Arf family GTPase ARL3)
- AST1 (Ast1p)
- AST2 (Ast2p)
- ATG4 (cysteine protease ATG4)
- BET2 (Rab geranylgeranyltransferase BET2)
- BET4 (Rab geranylgeranyltransferase BET4)
- COF1 (cofilin)
- CRD1 (cardiolipin synthase)
- CSR1 (Csr1p)
- CUE1 (Cue1p)
- ERF2 (palmitoyltransferase ERF2)
- GCS1 (GTPase-activating protein GCS1)
- IMH1 (Imh1p)
- KAP95 (karyopherin beta)
- MRS6 (GTPase-activating protein MRS6)
- PDR17 (phosphatidylinositol transporter)
- PFA3 (palmitoyltransferase PFA3)
- PFA4 (palmitoyltransferase PFA4)
- PFA5 (palmitoyltransferase PFA5)
- SEC14 (phosphatidylinositol/phosphatidylcholine transfer protein SEC14)
- SEC18 (AAA family ATPase SEC18)
- SEC8 (exocyst subunit SEC8)
- SFH5 (Sfh5p)
- SHR5 (Shr5p)
- SRN2 (ESCRT-I subunit protein SRN2)
- SRP1 (karyopherin alpha)
- STP22 (ubiquitin-binding ESCRT-I subunit protein STP22)
- SWF1 (palmitoyltransferase SWF1)
- SYS1 (Sys1p)
- VPS28 (ESCRT-I subunit protein VPS28)
- VPS74 (Vps74p)
- WSC4 (Wsc4p)
